Organism: Homo sapiens
Source: GTRD 20.06 (part 7 of 7)
Method: at least one ChIP-seq meta-cluster of the factor in the promoter, -1000 to +100 bp from the transcription start site

Bound genes, continued:
SNRPD3, SNRPE, SNRPF, SNRPF-DT, SNRPG, SNRPN, SNTA1, SNTB1, SNTB2, SNU13, SNUPN, SNURF, SNW1, SNX1, SNX10, SNX11, SNX12, SNX13, SNX14, SNX15, SNX16, SNX17, SNX18, SNX19, SNX2,
SNX20, SNX21, SNX22, SNX24, SNX25, SNX27, SNX29, SNX29P2, SNX3, SNX30, SNX30-DT, SNX32, SNX33, SNX4, SNX5, SNX6, SNX7, SNX8, SNX9, SOAT1, SOAT2, SOBP, SOCS1, SOCS2, SOCS2-AS1,
SOCS3, SOCS3-DT, SOCS4, SOCS5, SOCS6, SOCS7, SOD1, SOD2, SOD3, SON, SORBS1, SORBS3, SORD, SORD2P, SORL1, SORT1, SOS1, SOS2, SOWAHC, SOX11, SOX12, SOX13, SOX17, SOX18, SOX2-OT,
SOX5, SOX6, SOX8, SOX9, SOX9-AS1, SP1, SP100, SP110, SP140L, SP2, SP3, SP4, SP5, SP6, SP7, SP8, SP9, SPA17, SPACA3, SPACA5, SPACA6, SPACA9, SPAG1, SPAG16, SPAG17,
SPAG4, SPAG5, SPAG6, SPAG7, SPAG8, SPAG9, SPARC, SPARCL1, SPART, SPART-AS1, SPAST, SPATA1, SPATA12, SPATA13, SPATA13-AS1, SPATA17, SPATA2, SPATA20, SPATA24, SPATA2L, SPATA31G1, SPATA32, SPATA33, SPATA4, SPATA41,
SPATA6, SPATA6L, SPATA7, SPATC1, SPATC1L, SPATS1, SPATS2, SPATS2L, SPC24, SPC25, SPCS1, SPCS2, SPCS3, SPCS3-AS1, SPDL1, SPDYC, SPECC1, SPECC1-DT, SPECC1L, SPECC1L-ADORA2A, SPEF1, SPEF2, SPEG, SPEN, SPEN-AS1,
SPESP1, SPG11, SPG21, SPHK1, SPHK2, SPI1, SPIB, SPICE1, SPIDR, SPIN1, SPIN2B, SPIN3, SPIN4, SPINK4, SPINT2, SPIRE1, SPIRE2, SPMAP2L, SPMIP4, SPN, SPNS1, SPNS3, SPOCD1, SPOCK1, SPOCK2,
SPOCK3, SPON1, SPON2, SPOP, SPOPL, SPOUT1, SPP1, SPPL2A, SPPL2B, SPPL3, SPRED1, SPRED2, SPRED3, SPRING1, SPRR2A, SPRR2D, SPRTN, SPRY1, SPRY2, SPRY4, SPRYD3, SPRYD4, SPRYD7, SPSB1, SPSB3,
SPSB4, SPTA1, SPTAN1, SPTB, SPTBN1, SPTBN4, SPTBN5, SPTLC1, SPTLC2, SPTLC3, SPTSSA, SPTSSB, SPTY2D1, SQLE, SQLE-DT, SQOR, SQSTM1, SRA1, SRBD1, SRC, SRCAP, SRCAP-AS1, SRCIN1, SRD5A1, SRD5A3,
SRD5A3-AS1, SREBF1, SREBF2, SREK1, SREK1IP1, SRF, SRFBP1, SRGAP1, SRGAP2, SRGAP2B, SRGAP2C, SRGAP3, SRGAP3-AS3, SRGN, SRI, SRM, SRP14, SRP14-DT, SRP19, SRP54, SRP68, SRP72, SRP72P2, SRP9, SRPK1,
SRPK2, SRPK3, SRPRA, SRPRB, SRPX, SRPX2, SRR, SRRD, SRRM1, SRRM2, SRRM2-AS1, SRRM3, SRRM5, SRRT, SRSF1, SRSF10, SRSF11, SRSF2, SRSF3, SRSF4, SRSF5, SRSF6, SRSF7, SRSF8, SRSF9,
SRXN1, SS18, SS18L1, SS18L2, SSB, SSBP1, SSBP2, SSBP3, SSBP4, SSC4D, SSC5D, SSH1, SSH2, SSH3, SSMEM1, SSNA1, SSPN, SSPN-AS1, SSR1, SSR1P2, SSR2, SSR3, SSR4, SSR4P1, SSRP1,
SSTR5, SSTR5-AS1, SSU72, SSU72-AS1, SSX2IP, ST13, ST18, ST20, ST20-MTHFS, ST3GAL1, ST3GAL2, ST3GAL3, ST3GAL4, ST3GAL5, ST3GAL6, ST6GAL1, ST6GALNAC1, ST6GALNAC2, ST6GALNAC3, ST6GALNAC4, ST6GALNAC6, ST7-AS1, ST7-OT4, ST7L, ST8SIA1,
ST8SIA4, ST8SIA5, ST8SIA6, STAC2, STAC3, STAG1, STAG1-DT, STAG2, STAG3, STAG3L3, STAG3L4, STAG3L5P, STAM, STAM-DT, STAM2, STAMBP, STAP1, STAP2, STAR, STARD10, STARD13, STARD13-AS, STARD3, STARD3NL, STARD4,
STARD4-AS1, STARD5, STARD6, STARD7, STARD8, STARD9, STAT1, STAT2, STAT3, STAT4-AS1, STAT5A, STAT5B, STAT6, STATH, STAU1, STAU2, STAU2-AS1, STBD1P1, STC2, STEAP1, STEAP2, STEAP2-AS1, STEAP4, STEEP1, STIL,
STIM1, STIM2, STIM2-AS1, STIMATE, STIMATE-MUSTN1, STING1, STIP1, STK10, STK11, STK11IP, STK16, STK17A, STK17B, STK24, STK25, STK26, STK3, STK32A, STK32C, STK33, STK35, STK36, STK38, STK38L, STK4,
STK4-DT, STK40, STKLD1, STMN1, STMN3, STMND1, STMP1, STN1, STOM, STOML1, STOML2, STON1, STON1-GTF2A1L, STON2, STOX1, STOX2, STPG1, STPG2, STRA6, STRADA, STRADB, STRAP, STRIP1, STRIP2, STRN,
STRN3, STRN4, STT3A, STT3A-AS1, STT3B, STUB1, STUB1-DT, STUM, STX10, STX11, STX12, STX16, STX16-NPEPL1, STX17, STX18, STX18-AS1, STX1A, STX1B, STX2, STX3, STX4, STX5, STX5-DT, STX6, STX7,
STX8, STXBP1, STXBP2, STXBP3, STXBP4, STXBP5, STXBP5-AS1, STXBP5L, STYK1, STYX, STYXL1, SUB1, SUCLA2, SUCLA2-AS1, SUCLG1, SUCLG2, SUCLG2-DT, SUCO, SUDS3, SUFU, SUGCT, SUGP1, SUGP2, SUGT1, SUGT1-DT,
SUGT1P1, SUGT1P3, SUGT1P4-STRA6LP, SUGT1P4-STRA6LP-CCDC180, SULF1, SULF2, SULT1A1, SULT1C2, SULT6B1, SUMF2, SUMO1, SUMO2, SUMO3, SUN1, SUN2, SUOX, SUPT16H, SUPT20H, SUPT3H, SUPT4H1, SUPT5H, SUPT6H, SUPT7L, SUPV3L1, SURF1,
SURF2, SURF4, SUSD1, SUSD6, SUV39H2, SUZ12, SVBP, SVEP1, SVIL, SVIL-AS1, SVIP, SVOP, SWAP70, SWI5, SWSAP1, SWT1, SYAP1, SYBU, SYCE1L, SYCE2, SYCE3, SYCP2L, SYDE2, SYF2, SYK,
SYMPK, SYN1, SYN2, SYN3, SYNC, SYNCRIP, SYNE1, SYNE1-AS1, SYNE2, SYNE3-AS1, SYNE4, SYNGAP1, SYNGR1, SYNGR2, SYNGR3, SYNGR4, SYNJ1, SYNJ2, SYNJ2BP, SYNJ2BP-COX16, SYNM, SYNPO, SYNPO2, SYNPO2L, SYNRG,
SYP, SYPL1, SYPL2, SYS1, SYS1-DBNDD2, SYT1, SYT10, SYT11, SYT12, SYT17, SYT3, SYT5, SYT7, SYT8, SYT9-AS1, SYTL1, SYTL2, SYTL3, SYTL4, SYVN1, SZRD1, SZT2, TAAR8, TAB1, TAB2,
TAB3, TACC1, TACC2, TACC3, TACO1, TACR2, TADA1, TADA2A, TADA2B, TADA3, TAF1, TAF10, TAF11, TAF12, TAF13, TAF15, TAF1A, TAF1A-AS1, TAF1B, TAF1C, TAF1D, TAF2, TAF3, TAF4, TAF4B,
TAF5, TAF5L, TAF6, TAF6L, TAF7, TAF8, TAF9, TAF9B, TAFA2, TAFAZZIN, TAGAP, TAGAP-AS1, TAGLN, TAGLN2, TAL1, TALDO1, TAMALIN, TAMM41, TANC1, TANGO2, TANGO6, TANK, TAOK1, TAOK2, TAOK3,
TAP1, TAP2, TAPBP, TAPBPL, TAPT1, TAPT1-AS1, TARBP1, TARBP2, TARDBP, TARID, TARM1, TARS1, TARS2, TARS3, TAS1R1, TAS2R1, TAS2R12P, TASL, TASOR, TASOR2, TASP1, TAT-AS1, TATDN1, TATDN2, TATDN3,
TAX1BP1, TAX1BP1-AS1, TAX1BP3, TBC1D1, TBC1D10A, TBC1D10B, TBC1D10C, TBC1D12, TBC1D13, TBC1D14, TBC1D15, TBC1D16, TBC1D17, TBC1D19, TBC1D2, TBC1D20, TBC1D22A, TBC1D22B, TBC1D23, TBC1D24, TBC1D25, TBC1D2B, TBC1D30, TBC1D31, TBC1D32,
TBC1D4, TBC1D5, TBC1D8, TBC1D8-AS1, TBC1D8B, TBC1D9, TBC1D9-AS1, TBC1D9B, TBCA, TBCB, TBCC, TBCCD1, TBCD, TBCEL, TBCK, TBK1, TBKBP1, TBL1X, TBL1XR1, TBL2, TBL3, TBP, TBPL1, TBR1, TBX1,
TBX18, TBX18-AS1, TBX2, TBX20, TBX3, TBX6, TBXA2R, TBXAS1, TC2N, TCAF1, TCAIM, TCAM1P, TCEA1, TCEA2, TCEA3, TCEAL1, TCEAL4, TCEAL7, TCEAL8, TCEAL9, TCEANC, TCEANC2, TCERG1, TCF12, TCF19,
TCF21, TCF23, TCF25, TCF3, TCF4, TCF7, TCF7L1, TCF7L2, TCFL5, TCHP, TCIM, TCIRG1, TCN1, TCN2, TCOF1, TCP1, TCP11, TCP11L1, TCP11L2, TCTA, TCTN1, TCTN2, TCTN3, TDG, TDO2,
TDP1, TDP2, TDRD3, TDRD6, TDRD6-AS1, TDRD7, TDRD9, TDRKH, TDRKH-AS1, TDRP, TEAD1, TEAD2, TEAD3, TEAD4, TEC, TECPR1, TECPR2, TECR, TEDC1, TEDC2, TEDC2-AS1, TEF, TEFM, TEKT3, TEKTIP1,
TELO2, Telomerase-vert, TEN1, TEN1-CDK3, TENM3, TENM4-AS1, TENT2, TENT4A, TENT4B, TENT5A, TENT5B, TENT5C, TENT5C-DT, TEP1, TEPSIN, TERC, TERF1, TERF2, TES, TESK1, TESK2, TESMIN, TESPA1, TET1, TET2,
TET3, TEX10, TEX12, TEX14, TEX15, TEX19, TEX2, TEX22, TEX26-AS2, TEX261, TEX264, TEX28, TEX30, TEX38, TEX41, TEX56P, TEX9, TFAM, TFAP2A, TFAP2C, TFAP2E, TFAP2E-AS1, TFAP4, TFB1M, TFB2M,
TFCP2, TFCP2L1, TFDP1, TFDP2, TFE3, TFEB, TFEC, TFG, TFIP11, TFIP11-DT, TFPI, TFPT, TFR2, TFRC, TG, TGDS, TGFA, TGFB1, TGFB1I1, TGFB2, TGFB3, TGFBI, TGFBR1, TGFBR2, TGFBR3,
TGFBR3L, TGFBRAP1, TGIF1, TGIF2, TGIF2-RAB5IF, TGILR, TGM2, TGM3, TGM5, TGOLN2, TGS1, THADA, THAP1, THAP10, THAP11, THAP12, THAP2, THAP3, THAP4, THAP5, THAP6, THAP7, THAP7-AS1, THAP8, THAP9,
THAP9-AS1, THBD, THBS1, THBS2, THBS3, THBS3-AS1, THBS4, THBS4-AS1, THEM4, THEM6, THG1L, THNSL1, THNSL2, THOC1, THOC2, THOC3, THOC5, THOC6, THOC7, THOP1, THPO, THRA, THRAP3, THRB, THSD4,
THSD7A, THTPA, THUMPD1, THUMPD2, THUMPD3, THUMPD3-AS1, THY1, THYN1, TIA1, TIAL1, TIAM1, TICAM1, TICAM2, TICRR, TIFA, TIFAB, TIGAR, TIGD1, TIGD2, TIGD3, TIGD4, TIGD5, TIGD6, TIGD7, TIGIT,
TIMCC, TIMELESS, TIMM10, TIMM10B, TIMM13, TIMM17A, TIMM17B, TIMM21, TIMM22, TIMM23, TIMM23B, TIMM29, TIMM44, TIMM50, TIMM8A, TIMM8B, TIMM9, TIMMDC1, TIMP1, TIMP2, TIMP3, TINAGL1, TINF2, TIPARP, TIPE1,
TIPE2, TIPE3, TIPIN, TIPRL, TIRAP, TIRAP-AS1, TJAP1, TJP1, TJP2, TJP3, TK1, TK2, TKFC, TKT, TKTL1, TLCD1, TLCD2, TLCD3B, TLCD5, TLDC2, TLE1, TLE1-DT, TLE2, TLE3, TLE4,
TLE5, TLE6, TLK1, TLK2, TLL2, TLN1, TLN2, TLNRD1, TLR1, TLR10, TLR3, TLR4, TLR5, TLR6, TLR8, TLR9, TLX2, TM2D1, TM2D2, TM2D3, TM4SF1, TM4SF1-AS1, TM4SF19, TM4SF19-AS1, TM4SF4,
TM7SF2, TM7SF3, TM9SF1, TM9SF2, TM9SF3, TM9SF4, TMA16, TMA7, TMA7B, TMBIM1, TMBIM4, TMBIM6, TMC1, TMC4, TMC5-AS1, TMC6, TMC7, TMC8, TMCC1, TMCC1-DT, TMCC2, TMCO1, TMCO2, TMCO4, TMCO6,
TMED1, TMED10, TMED2, TMED3, TMED4, TMED5, TMED7, TMED7-TICAM2, TMED8, TMED9, TMEFF1, TMEM100, TMEM101, TMEM102, TMEM105, TMEM106A, TMEM106B, TMEM106C, TMEM107, TMEM109, TMEM109-DT, TMEM11, TMEM11-DT, TMEM115, TMEM116,
TMEM117, TMEM120A, TMEM120B, TMEM121, TMEM121B, TMEM123, TMEM123-DT, TMEM126A, TMEM126B, TMEM127, TMEM128, TMEM129, TMEM131, TMEM131L, TMEM132A, TMEM132B, TMEM134, TMEM135, TMEM138, TMEM139, TMEM140, TMEM141, TMEM143, TMEM144, TMEM145,
TMEM147, TMEM147-AS1, TMEM14A, TMEM14B, TMEM14B-DT, TMEM14C, TMEM14EP, TMEM150A, TMEM150B, TMEM150C, TMEM154, TMEM156, TMEM158, TMEM160, TMEM161A, TMEM161B, TMEM161B-DT, TMEM164, TMEM165, TMEM167A, TMEM167B, TMEM167B-DT, TMEM168, TMEM169, TMEM17,
TMEM170A, TMEM170B, TMEM175, TMEM177, TMEM178A, TMEM179B, TMEM18, TMEM18-DT, TMEM181, TMEM182, TMEM183A, TMEM184A, TMEM184B, TMEM184C, TMEM185B, TMEM186, TMEM187, TMEM191A, TMEM192, TMEM198, TMEM198B, TMEM200A, TMEM200B, TMEM201, TMEM203,
TMEM204, TMEM205, TMEM208, TMEM209, TMEM214, TMEM216, TMEM217, TMEM218, TMEM219, TMEM221, TMEM222, TMEM223, TMEM229B, TMEM230, TMEM231, TMEM232, TMEM234, TMEM237, TMEM238, TMEM242, TMEM243, TMEM245, TMEM248, TMEM25, TMEM250,
TMEM253, TMEM254, TMEM255B, TMEM256, TMEM256P2, TMEM258, TMEM259, TMEM26, TMEM260, TMEM263, TMEM263-DT, TMEM267, TMEM268, TMEM271, TMEM273, TMEM30A-DT, TMEM30CP, TMEM33, TMEM35A, TMEM35B, TMEM37, TMEM38A, TMEM38B, TMEM39A, TMEM39B,
TMEM40, TMEM41A, TMEM41B, TMEM42, TMEM43, TMEM44, TMEM45A, TMEM47, TMEM50A, TMEM50B, TMEM51, TMEM51-AS1, TMEM53, TMEM54, TMEM59, TMEM60, TMEM61, TMEM62, TMEM63A, TMEM63B, TMEM63C, TMEM64, TMEM65, TMEM67, TMEM68,
TMEM69, TMEM70, TMEM71, TMEM74B, TMEM79, TMEM80, TMEM82, TMEM87A, TMEM87B, TMEM8B, TMEM9, TMEM91, TMEM92, TMEM94, TMEM95, TMEM97, TMEM98, TMEM9B, TMF1, TMIGD3, TMLHE, TMOD1, TMOD3, TMPO, TMPO-AS1,
TMPOP2, TMPPE, TMPRSS15, TMSB10, TMSB4X, TMT1A, TMT1B, TMTC2, TMTC3, TMTC4, TMUB1, TMUB2, TMX1, TMX2, TMX2-CTNND1, TMX3, TMX4, TNC, TNF, TNFAIP1, TNFAIP2, TNFAIP3, TNFAIP6, TNFAIP8, TNFRSF10A,
TNFRSF10A-DT, TNFRSF10B, TNFRSF10B-AS1, TNFRSF10C, TNFRSF10D, TNFRSF11A, TNFRSF11B, TNFRSF12A, TNFRSF13C, TNFRSF14, TNFRSF19, TNFRSF1A, TNFRSF1B, TNFRSF21, TNFRSF25, TNFRSF6B, TNFRSF8, TNFSF10, TNFSF13, TNFSF13B, TNFSF14, TNFSF15, TNFSF4, TNFSF9, TNIK,
TNIP1, TNIP2, TNIP3, TNK1, TNK2, TNKS, TNKS2, TNKS2-DT, TNNC2, TNNI2, TNNI3K, TNNT1, TNPO1, TNPO2, TNPO3, TNR, TNRC18, TNRC6A, TNRC6B, TNRC6C, TNS1, TNS2, TNS2-AS1, TNS3, TNS4,
TNXB, TOB1, TOB1-AS1, TOB2, TOE1, TOGARAM1, TOGARAM2, TOLLIP, TOLLIP-DT, TOM1, TOM1L2, TOMM20, TOMM20L, TOMM22, TOMM40, TOMM40L, TOMM5, TOMM6, TOMM7, TOMM70, TONSL, TOP1, TOP1MT, TOP2A, TOP2B,
TOP3A, TOP3B, TOPBP1, TOPORS, TOR1A, TOR1AIP1, TOR1AIP2, TOR1B, TOR2A, TOR3A, TOR4A, TOX, TOX-DT, TOX2, TOX4, TP53, TP53BP1, TP53BP2, TP53I11, TP53I13, TP53I3, TP53INP1, TP53INP2, TP53RK, TP53TG1,
TP53TG5, TP73, TPBG, TPCN1, TPCN2, TPD52, TPD52L1, TPD52L2, TPGS1, TPGS2, TPH2, TPI1, TPI1P2, TPK1, TPM1, TPM2, TPM3, TPM3P9, TPM4, TPMT, TPP1, TPP2, TPPP, TPPP3, TPR,
TPRA1, TPRG1, TPRG1L, TPRKB, TPRN, TPST1, TPST2, TPT1, TPTE2-AS1, TPX2, TRA2A, TRA2B, TRABD, TRABD-AS1, TRABD2B, TRAC, TRADD, TRAF1, TRAF2, TRAF3, TRAF3IP2, TRAF3IP2-AS1, TRAF3IP3, TRAF4, TRAF5,
TRAF6, TRAF7, TRAFD1, TRAIP, TRAJ18, TRAJ19, TRAJ21, TRAJ22, TRAJ23, TRAJ24, TRAJ25, TRAJ26, TRAJ27, TRAJ28, TRAJ29, TRAJ31, TRAJ34, TRAJ35, TRAJ40, TRAJ43, TRAJ44, TRAJ53, TRAJ56, TRAJ57, TRAJ58,
TRAJ59, TRAJ7, TRAJ9, TRAK1, TRAK2, TRAM1, TRAM1L1, TRAM2, TRAM2-AS1, TRANK1, TRAP1, TRAPPC1, TRAPPC10, TRAPPC11, TRAPPC12, TRAPPC13, TRAPPC14, TRAPPC2, TRAPPC2B, TRAPPC2L, TRAPPC3, TRAPPC4, TRAPPC5, TRAPPC6A, TRAPPC6B,
TRAPPC8, TRAPPC9, TRAV13-1, TRAV21, TRAV3, TRAV34, TRAV38-1, TRAV39, TRAV40, TRAV5, TRAV8-2, TRBJ2-1, TRBJ2-2, TRBJ2-2P, TRBV12-2, TRBV3-1, TRBV7-3, TRCR1, TRD-AS1, TRDD2, TRDD3, TRDMT1, TRDV1, TRDV2, TREM1,
TREML2, TRERF1, TREX1, TREX2, TRG-AS1, TRGC1, TRGC2, TRGJP1, TRGJP2, TRGV10, TRGV2, TRGV5, TRGV7, TRHDE, TRIAP1, TRIB1, TRIB2, TRIB3, TRIDDENT, TRIL, TRIM11, TRIM13, TRIM14, TRIM16, TRIM16L,
TRIM2, TRIM21, TRIM22, TRIM23, TRIM24, TRIM25, TRIM26, TRIM27, TRIM28, TRIM29, TRIM3, TRIM31, TRIM32, TRIM33, TRIM34, TRIM35, TRIM36, TRIM37, TRIM38, TRIM39, TRIM4, TRIM40, TRIM41, TRIM44, TRIM45,
TRIM46, TRIM47, TRIM5, TRIM52, TRIM54, TRIM56, TRIM59, TRIM59-IFT80, TRIM6, TRIM6-TRIM34, TRIM61, TRIM62, TRIM63, TRIM65, TRIM68, TRIM69, TRIM71, TRIM8, TRIM9, TRIO, TRIOBP, TRIP10, TRIP11, TRIP12, TRIP13,
TRIP4, TRIP6, TRIQK, TRIR, TRIT1, TRMO, TRMT1, TRMT10A, TRMT10B, TRMT10BP1, TRMT10C, TRMT11, TRMT112, TRMT13, TRMT1L, TRMT2A, TRMT44, TRMT5, TRMT6, TRMT61A, TRMT61B, TRMT9B, TRMU, TRNAU1AP, TRNP1,
TRNT1, TROAP, TRPA1, TRPC1, TRPC2, TRPC4, TRPC4AP, TRPC5OS, TRPC6, TRPC6P7, TRPC6P8, TRPM1, TRPM2, TRPM3, TRPM4, TRPM7, TRPM8, TRPS1, TRPT1, TRPV2, TRPV3, TRUB1, TRUB2, TSACC, TSC1,
TSC2, TSC22D1, TSC22D1-AS1, TSC22D2, TSC22D3, TSC22D4, TSEN15, TSEN2, TSEN34, TSEN54, TSFM, TSG101, TSGA10, TSHZ1, TSHZ2, TSHZ3, TSKU, TSKU-AS1, TSLIG1, TSLIG2, TSLIG3B, TSLIG3C, TSN, TSNARE1, TSNAX,
TSNAX-DISC1, TSNAX-DT, TSNAXIP1, TSPAN1, TSPAN10, TSPAN14, TSPAN15, TSPAN17, TSPAN18, TSPAN19, TSPAN2, TSPAN3, TSPAN31, TSPAN32, TSPAN4, TSPAN5, TSPAN9, TSPOAP1, TSPOAP1-AS1, TSPYL1, TSPYL2, TSPYL4, TSPYL5, TSR1, TSR2,
TSR3, TSSC4, TSSK3, TSSK6, TST, TSTD2, TSTD3, TTBK1, TTBK2, TTC1, TTC12, TTC12-DT, TTC13, TTC14, TTC14-DT, TTC16, TTC17, TTC19, TTC21A, TTC21B, TTC23, TTC23L, TTC23L-AS1, TTC24, TTC27,
TTC28, TTC28-AS1, TTC3, TTC31, TTC32, TTC33, TTC36-AS1, TTC38, TTC39A, TTC39B, TTC39C, TTC39C-AS1, TTC39DP, TTC4, TTC41P, TTC5, TTC7A, TTC7B, TTC8, TTC9C, TTF1, TTF2, TTI1, TTI2, TTK,
TTL, TTLL1, TTLL11, TTLL12, TTLL13, TTLL3, TTLL4, TTLL5, TTLL6, TTLL7, TTLL9, TTPAL, TTTY14, TTYH2, TTYH3, TUB, TUB-AS1, TUBA1A, TUBA1B, TUBA1C, TUBA3FP, TUBA4A, TUBA4B, TUBA8, TUBAP14,
TUBB, TUBB2A, TUBB2B, TUBB3, TUBB4A, TUBB4B, TUBB6, TUBB8, TUBB8P4, TUBD1, TUBE1, TUBG1, TUBG2, TUBGCP2, TUBGCP3, TUBGCP4, TUBGCP5, TUBGCP6, TUFM, TUFT1, TUG1, TULP3, TULP4, TUSC1, TUSC2,
TUT1, TUT4, TUT7, TVP23A, TVP23B, TVP23C, TVP23C-CDRT4, TWF1, TWF2, TWF2-DT, TWIST1, TWIST2, TWNK, TWSG1, TWSG1-DT, TXK, TXLNA, TXLNB, TXLNG, TXLNGY, TXN, TXN2, TXNDC11, TXNDC12, TXNDC15,
TXNDC16, TXNDC17, TXNDC5, TXNDC8, TXNDC9, TXNIP, TXNL1, TXNL4A, TXNL4B, TXNRD1, TXNRD1-AS1, TXNRD2, TXNRD3, TYK2, TYMP, TYMS, TYR, TYRO3, TYROBP, TYRP1, TYSND1, TYW1, TYW1B, TYW2, TYW3,
TYW5, TZMP1, U2AF1, U2AF1L4, U2AF2, U2SURP, U2SURP-AS1, U47924.2, U91324.1, UACA, UAP1, UBA1, UBA2, UBA3, UBA5, UBA52, UBA6, UBA6-DT, UBA7, UBAC1, UBAC2, UBAC2-AS1, UBALD1, UBALD2, UBAP1,
UBAP2, UBAP2L, UBASH3A, UBASH3B, UBB, UBC, UBE2A, UBE2B, UBE2C, UBE2D1, UBE2D2, UBE2D3, UBE2D4, UBE2E1, UBE2E2, UBE2E2-DT, UBE2E3, UBE2F, UBE2F-SCLY, UBE2G1, UBE2G2, UBE2H, UBE2I, UBE2J1, UBE2J2,
UBE2K, UBE2L3, UBE2L5, UBE2L6, UBE2M, UBE2N, UBE2O, UBE2Q1, UBE2Q2, UBE2Q2P1, UBE2Q2P2, UBE2R2, UBE2R2-AS1, UBE2S, UBE2T, UBE2V1, UBE2V1P4, UBE2V2, UBE2W, UBE2Z, UBE3A, UBE3B, UBE3C, UBE3D, UBE4A,
UBE4B, UBFD1, UBIAD1, UBL3, UBL4A, UBL5, UBL7, UBL7-DT, UBLCP1, UBN1, UBN2, UBOX5, UBP1, UBQLN1, UBQLN1-AS1, UBQLN2, UBQLN4, UBR1, UBR2, UBR3, UBR4, UBR5, UBR7, UBTD1, UBTD2,
UBTF, UBXN1, UBXN10, UBXN10-AS1, UBXN11, UBXN2A, UBXN2B, UBXN4, UBXN6, UBXN7, UBXN7-AS1, UBXN8, UCA1, UCHL3, UCHL5, UCK1, UCK2, UCKL1, UCN2, UCP2, UCP3, UEVLD, UFC1, UFD1, UFD1-AS1,
UFL1, UFM1, UFSP1, UFSP2, UGCG, UGDH, UGDH-AS1, UGGT1, UGGT2, UGP2, UGT2B7, UGT3A2, UHMK1, UHRF1, UHRF2, UICLM, UIMC1, ULBP1, ULBP2, ULBP3, ULK1, ULK2, ULK3, ULK4, UMAD1,
UMPS, UNC119, UNC119B, UNC13A, UNC13B, UNC13D, UNC45A, UNC50, UNC5A, UNC5B, UNC79, UNC93B1, UNG, UNK, UNKL, UNKL-AS1, UPF1, UPF2, UPF3A, UPF3B, UPK2, UPP1, UPP2, UPRT, UQCC1,
UQCC2, UQCC3, UQCC4, UQCC5, UQCC6, UQCR10, UQCR11, UQCRB, UQCRB-AS1, UQCRBP2, UQCRC1, UQCRC2, UQCRFS1-DT, UQCRH, UQCRQ, URAHP, URB1, URB2, URGCP, URGCP-MRPS24, URI1, URM1, UROD, UROS, USB1,
USE1, USF1, USF2, USF3, USH1G, USHBP1, USO1, USP1, USP10, USP11, USP12, USP13, USP14, USP15, USP16, USP19, USP2, USP2-AS1, USP20, USP21, USP22, USP24, USP25, USP27X, USP27X-DT,
USP28, USP3, USP3-AS1, USP30, USP31, USP32, USP33, USP34, USP34-DT, USP35, USP36, USP37, USP38, USP38-DT, USP39, USP4, USP40, USP41P, USP42, USP43, USP44, USP45, USP46, USP46-DT, USP47,
USP48, USP49, USP5, USP51, USP53, USP54, USP6NL, USP7, USP8, USP9X, USPL1, UST, UTP11, UTP14A, UTP15, UTP18, UTP20, UTP23, UTP25, UTP3, UTP4, UTP6, UTRN, UTS2B, UTY,
UVRAG, UVSSA, UXS1, UXT, UXT-AS1, VAC14, VAMP1, VAMP2, VAMP3, VAMP4, VAMP5, VAMP7, VAMP8, VANGL1, VANGL2, VAPA, VAPB, VARS1, VARS2, VASH1, VASH2, VASN, VASP, VAT1, VAT1L,
Vault-3, VAV1, VAV2, VAV3, VAV3-AS1, VAX2, VBP1, VCAM1, VCAN, VCF1, VCF2, VCL, VCP, VCPIP1, VCPKMT, VDAC1, VDAC2, VDAC3, VDR, VEGFA, VEGFB, VEPH1, VEZF1, VEZT, VGF,
VGLL2, VGLL3, VGLL4, VHL, VIM, VIM-AS1, VIPAS39, VIPR1, VIPR2, VIRMA, VIRMA-DT, VKORC1, VKORC1L1, VLDLR, VLDLR-AS1, VMA12, VMA21, VMA22, VMAC, VMO1, VMP1, VN1R38P, VNN1, VNN2, VNN3P,
VOPP1, VPS11, VPS13A, VPS13A-AS1, VPS13B, VPS13B-DT, VPS13C, VPS13D, VPS16, VPS18, VPS25, VPS26A, VPS26B, VPS26C, VPS28, VPS29, VPS33A, VPS33B, VPS33B-DT, VPS35, VPS35L, VPS36, VPS37A, VPS37B, VPS37C,
VPS37D, VPS39, VPS41, VPS45, VPS4A, VPS4B, VPS50, VPS51, VPS52, VPS53, VPS54, VPS72, VPS8, VPS9D1, VPS9D1-AS1, VRK1, VRK2, VRK3, VRTN, VSIG10, VSIG10L, VSIR, VSNL1, VTA1, VTA1P1,
VTCN1, VTI1A, VTI1B, VTN, VTRNA1-1, VTRNA1-2, VTRNA2-1, VWA1, VWA5A, VWA5B2, VWA7, VWA8, VWA8-AS1, VWDE, VWF, VXN, WAC, WAPL, WAPL-DT, WARS1, WARS2, WARS2-AS1, WAS, WASF1, WASF2,
WASH3P, WASHC2A, WASHC2C, WASHC2FP, WASHC3, WASHC4, WASHC5, WASIR2, WASL, WASL-DT, WBP1, WBP11, WBP2, WBP2NL, WBP4, WDCP, WDFY1, WDFY2, WDFY3, WDFY3-AS2, WDFY4, WDHD1, WDPCP, WDR1, WDR11,
WDR11-DT, WDR12, WDR13, WDR18, WDR20, WDR24, WDR25, WDR26, WDR27, WDR3, WDR31, WDR33, WDR35, WDR35-DT, WDR36, WDR37, WDR4, WDR41, WDR43, WDR44, WDR45, WDR45B, WDR46, WDR47, WDR48,
WDR5, WDR53, WDR54, WDR55, WDR59, WDR5B, WDR5B-DT, WDR6, WDR62, WDR7, WDR70, WDR73, WDR74, WDR75, WDR76, WDR77, WDR81, WDR82, WDR83, WDR83OS, WDR86-AS1, WDR87, WDR89, WDR90, WDR91,
WDR93, WDSUB1, WDTC1, WEE1, WEE2-AS1, WFDC1, WFDC10A, WFDC10B, WFDC13, WFDC21P, WFDC3, WFS1, WHAMM, WHAMMP4, WHR1, WHRN, WHSC1L2P, WIPF1, WIPF1-AS1, WIPF2, WIPI1, WIPI2, WIZ, WLS, WNK1,
WNK2, WNK3, WNT1, WNT10A, WNT10B, WNT11, WNT16, WNT2B, WNT3, WNT5A, WNT5B, WNT6, WNT9A, WRAP53, WRAP73, WRN, WRNIP1, WSB1, WSB2, WSCD2, WT1, WT1-AS, WTAP, WTIP, WWC1,
WWC2, WWC2-AS1, WWC2-AS2, WWC3, WWOX, WWP1, WWP2, WWTR1, WWTR1-AS1, XAB2, XAF1, XBP1, XDH, XG, XIAP, XIST, XK, XKR4-AS1, XKR6, XKR7, XKR9, XNDC1N, XPA, XPC, XPNPEP1,
XPNPEP2, XPNPEP3, XPO1, XPO4, XPO5, XPO6, XPO7, XPOT, XPR1, XRCC1, XRCC2, XRCC3, XRCC4, XRCC5, XRCC6, XRCC6P2, XRN1, XRN2, XRRA1, XTBD1, XTBD1P3, XXYLT1, XXYLT1-AS1, XXYLT1-AS2, XYLB,
XYLT1, XYLT2, YAE1, YAE1-DT, YAF2, YAP1, YAP1-DT, YARS1, YARS2, YBEY, YBX1, YBX3, YDJC, YEATS2, YEATS4, YES1, YIF1A, YIF1B, YIPF1, YIPF2, YIPF3, YIPF4, YIPF5, YIPF6, YJU2,
YJU2B, YKT6, YLPM1, YME1L1, YOD1, YPEL1, YPEL2, YPEL3, YPEL3-DT, YPEL4, YPEL5, YRDC, YTHDC1, YTHDC2, YTHDF1, YTHDF2, YTHDF3, YWHAB, YWHAE, YWHAG, YWHAH, YWHAH-AS1, YWHAQ, YWHAZ, YY1,
YY1AP1, Y_RNA, Z82244.2, Z93241.1, Z93930.2, Z93930.3, Z94721.1, Z95114.4, Z97200.1, Z98752.4, Z98884.1, Z99572.1, Z99758.1, Z99774.1, Z99943.1, ZACN, ZAR1L, ZBBX, ZBED1, ZBED11, ZBED3, ZBED3-AS1, ZBED4, ZBED5, ZBED5-AS1,
ZBED6, ZBED8, ZBED8L, ZBP1, ZBTB1, ZBTB10, ZBTB11, ZBTB11-AS1, ZBTB12, ZBTB14, ZBTB16, ZBTB17, ZBTB18, ZBTB20, ZBTB20-AS4, ZBTB21, ZBTB22, ZBTB24, ZBTB25, ZBTB26, ZBTB3, ZBTB33, ZBTB34, ZBTB35, ZBTB37,
ZBTB38, ZBTB39, ZBTB4, ZBTB40, ZBTB41, ZBTB42, ZBTB43, ZBTB44, ZBTB44-DT, ZBTB45, ZBTB47, ZBTB48, ZBTB49, ZBTB5, ZBTB6, ZBTB7A, ZBTB7B, ZBTB8A, ZBTB8B, ZBTB9, ZC2HC1A, ZC2HC1B, ZC2HC1C, ZC3H10, ZC3H11A,
ZC3H11B, ZC3H11D, ZC3H12A, ZC3H12C, ZC3H12D, ZC3H13, ZC3H14, ZC3H15, ZC3H18, ZC3H3, ZC3H4, ZC3H6, ZC3H7A, ZC3H7B, ZC3H8, ZC3HAV1, ZC3HAV1L, ZC3HC1, ZC4H2, ZCCHC10, ZCCHC12, ZCCHC14, ZCCHC17, ZCCHC2, ZCCHC24,
ZCCHC4, ZCCHC7, ZCCHC8, ZCCHC9, ZCRB1, ZCWPW1, ZCWPW2, ZDHHC1, ZDHHC12, ZDHHC13, ZDHHC14, ZDHHC15, ZDHHC16, ZDHHC17, ZDHHC18, ZDHHC1P1, ZDHHC2, ZDHHC20, ZDHHC21, ZDHHC23, ZDHHC24, ZDHHC3, ZDHHC4, ZDHHC5, ZDHHC6,
ZDHHC7, ZDHHC8, ZDHHC8BP, ZEB1, ZEB1-AS1, ZEB2, ZEB2-AS1, ZER1, ZFAND1, ZFAND2A, ZFAND2A-DT, ZFAND2AP2, ZFAND2B, ZFAND3, ZFAND3-DT, ZFAND4, ZFAND5, ZFAND6, ZFAS1, ZFAT, ZFC3H1, ZFHX2, ZFHX3, ZFHX3-AS1, ZFHX4,
ZFHX4-AS1, ZFP1, ZFP14, ZFP28, ZFP28-DT, ZFP3, ZFP3-DT, ZFP30, ZFP36, ZFP36L1, ZFP36L2, ZFP37, ZFP41, ZFP62, ZFP64, ZFP69, ZFP69B, ZFP82, ZFP90, ZFP91, ZFPL1, ZFPM1, ZFPM2, ZFR, ZFTA,
ZFTRAF1, ZFX, ZFX-AS1, ZFY, ZFYVE1, ZFYVE16, ZFYVE19, ZFYVE21, ZFYVE26, ZFYVE27, ZFYVE28, ZFYVE9, ZGLP1, ZGPAT, ZGRF1, ZHX1, ZHX1-C8orf76, ZHX2, ZHX3, ZIC2, ZIK1, ZIM2, ZIM2-AS1, ZKSCAN1, ZKSCAN2,
ZKSCAN2-DT, ZKSCAN3, ZKSCAN4, ZKSCAN5, ZKSCAN8, ZMAT1, ZMAT2, ZMAT3, ZMAT5, ZMIZ1, ZMIZ1-AS1, ZMIZ2, ZMPSTE24, ZMYM1, ZMYM2, ZMYM3, ZMYM4, ZMYM5, ZMYM6, ZMYND10, ZMYND11, ZMYND12, ZMYND15, ZMYND19, ZMYND8,
ZNF10, ZNF100, ZNF101, ZNF106, ZNF107, ZNF112, ZNF114, ZNF12, ZNF121, ZNF132, ZNF133, ZNF134, ZNF135, ZNF136, ZNF138, ZNF14, ZNF140, ZNF141, ZNF142, ZNF143, ZNF143-AS1, ZNF146, ZNF148, ZNF154, ZNF155,
ZNF16, ZNF160, ZNF165, ZNF169, ZNF17, ZNF174, ZNF175, ZNF18, ZNF180, ZNF181, ZNF182, ZNF184, ZNF185, ZNF189, ZNF19, ZNF195, ZNF2, ZNF20, ZNF200, ZNF202, ZNF205, ZNF207, ZNF211, ZNF212, ZNF213,
ZNF213-AS1, ZNF214, ZNF215, ZNF217, ZNF219, ZNF22, ZNF22-AS1, ZNF221, ZNF222, ZNF223, ZNF224, ZNF225, ZNF225-AS1, ZNF226, ZNF227, ZNF229, ZNF23, ZNF230, ZNF230-DT, ZNF232, ZNF232-AS1, ZNF234, ZNF235, ZNF236, ZNF236-DT,
ZNF239, ZNF24, ZNF248, ZNF25, ZNF25-DT, ZNF250, ZNF251, ZNF252P, ZNF252P-AS1, ZNF253, ZNF254, ZNF256, ZNF257, ZNF26, ZNF260, ZNF263, ZNF264, ZNF266, ZNF267, ZNF268, ZNF271P, ZNF273, ZNF274, ZNF276, ZNF276-AS1,
ZNF277, ZNF28, ZNF280B, ZNF280C, ZNF280D, ZNF281, ZNF282, ZNF283, ZNF284, ZNF285, ZNF286A, ZNF286B, ZNF287, ZNF292, ZNF295-AS1, ZNF296, ZNF3, ZNF30, ZNF300, ZNF300P1, ZNF302, ZNF304, ZNF311, ZNF316, ZNF317,
ZNF318, ZNF319, ZNF32, ZNF320, ZNF321P, ZNF322, ZNF324, ZNF324B, ZNF326, ZNF329, ZNF331, ZNF333, ZNF334, ZNF335, ZNF337, ZNF337-AS1, ZNF33A, ZNF33B, ZNF34, ZNF341, ZNF341-AS1, ZNF343, ZNF345, ZNF346, ZNF347,
ZNF35, ZNF350, ZNF354A, ZNF354B, ZNF354C, ZNF358, ZNF362, ZNF366, ZNF367, ZNF37A, ZNF37BP, ZNF382, ZNF383, ZNF384, ZNF385A, ZNF385B, ZNF385D-AS2, ZNF391, ZNF394, ZNF395, ZNF396, ZNF397, ZNF398, ZNF407, ZNF407-AS1,
ZNF408, ZNF41, ZNF410, ZNF414, ZNF415, ZNF416, ZNF417, ZNF418, ZNF419, ZNF420, ZNF425, ZNF426, ZNF426-DT, ZNF428, ZNF429, ZNF43, ZNF430, ZNF431, ZNF432, ZNF433, ZNF433-AS1, ZNF436, ZNF436-AS1, ZNF438, ZNF439,
ZNF44, ZNF440, ZNF441, ZNF442, ZNF443, ZNF444, ZNF445, ZNF446, ZNF449, ZNF45, ZNF451, ZNF454, ZNF460, ZNF460-AS1, ZNF461, ZNF462, ZNF467, ZNF468, ZNF470, ZNF470-DT, ZNF471, ZNF473, ZNF473-AS1, ZNF473CR, ZNF474,
ZNF475, ZNF48, ZNF484, ZNF485, ZNF486, ZNF487, ZNF488, ZNF490, ZNF491, ZNF492, ZNF493, ZNF496, ZNF500, ZNF501, ZNF502, ZNF503, ZNF503-AS1, ZNF503-AS2, ZNF506, ZNF507, ZNF510, ZNF511, ZNF511-PRAP1, ZNF512, ZNF512B,
ZNF513, ZNF514, ZNF516, ZNF516-AS1, ZNF516-DT, ZNF517, ZNF518A, ZNF519, ZNF521, ZNF524, ZNF525, ZNF526, ZNF527, ZNF528, ZNF528-AS1, ZNF529, ZNF529-AS1, ZNF530, ZNF532, ZNF536, ZNF540, ZNF541, ZNF543, ZNF544, ZNF546,
ZNF547, ZNF548, ZNF549, ZNF550, ZNF551, ZNF552, ZNF554, ZNF555, ZNF557, ZNF558, ZNF559, ZNF559-ZNF177, ZNF561, ZNF561-AS1, ZNF562, ZNF563, ZNF564, ZNF565, ZNF566, ZNF566-AS1, ZNF567, ZNF568, ZNF569, ZNF56P, ZNF57,
ZNF570, ZNF571, ZNF571-AS1, ZNF572, ZNF573, ZNF574, ZNF575, ZNF576, ZNF577, ZNF578, ZNF579, ZNF580, ZNF581, ZNF582, ZNF582-DT, ZNF583, ZNF584, ZNF585A, ZNF585B, ZNF586, ZNF587, ZNF587B, ZNF589, ZNF592, ZNF593,
ZNF594, ZNF594-DT, ZNF596, ZNF597, ZNF598, ZNF599, ZNF600, ZNF605, ZNF606, ZNF606-AS1, ZNF607, ZNF608, ZNF609, ZNF610, ZNF611, ZNF613, ZNF614, ZNF615, ZNF616, ZNF618, ZNF619, ZNF620, ZNF621, ZNF622, ZNF623,
ZNF624, ZNF625, ZNF626, ZNF627, ZNF628, ZNF629, ZNF630, ZNF638, ZNF639, ZNF641, ZNF644, ZNF646, ZNF649, ZNF649-AS1, ZNF652, ZNF652-AS1, ZNF653, ZNF654, ZNF655, ZNF658, ZNF66, ZNF660, ZNF664, ZNF665, ZNF667,
ZNF667-AS1, ZNF668, ZNF669, ZNF670, ZNF670-ZNF695, ZNF671, ZNF672, ZNF674, ZNF674-AS1, ZNF675, ZNF677, ZNF678, ZNF680, ZNF681, ZNF682, ZNF683, ZNF684, ZNF687, ZNF687-AS1, ZNF688, ZNF689, ZNF69, ZNF691, ZNF691-DT, ZNF692,
ZNF692-DT, ZNF696, ZNF697, ZNF699, ZNF7, ZNF70, ZNF700, ZNF701, ZNF702P, ZNF703, ZNF704, ZNF705A, ZNF706, ZNF708, ZNF709, ZNF710, ZNF711, ZNF713, ZNF714, ZNF717, ZNF718, ZNF721, ZNF724, ZNF726, ZNF727,
ZNF728, ZNF730, ZNF736, ZNF737, ZNF738, ZNF74, ZNF740, ZNF746, ZNF747, ZNF747-DT, ZNF749, ZNF75A, ZNF75D, ZNF76, ZNF761, ZNF763, ZNF764, ZNF765, ZNF766, ZNF767P, ZNF768, ZNF77, ZNF770, ZNF771, ZNF772,
ZNF773, ZNF774, ZNF775, ZNF776, ZNF778, ZNF778-DT, ZNF780A, ZNF780B, ZNF781, ZNF782, ZNF783, ZNF784, ZNF785, ZNF786, ZNF787, ZNF789, ZNF79, ZNF790, ZNF790-AS1, ZNF791, ZNF792, ZNF793, ZNF793-AS1, ZNF799, ZNF8,
ZNF8-DT, ZNF8-ERVK3-1, ZNF800, ZNF804A, ZNF804B, ZNF805, ZNF808, ZNF81, ZNF813, ZNF814, ZNF816, ZNF816-ZNF321P, ZNF818P, ZNF821, ZNF823, ZNF826P, ZNF827, ZNF829, ZNF83, ZNF830, ZNF833P, ZNF835, ZNF836, ZNF837, ZNF839,
ZNF84, ZNF84-DT, ZNF841, ZNF843, ZNF844, ZNF845, ZNF85, ZNF850, ZNF850-DT, ZNF852, ZNF853, ZNF860, ZNF862, ZNF865, ZNF875, ZNF876P, ZNF878, ZNF879, ZNF880, ZNF891, ZNF892, ZNF90, ZNF91, ZNF92, ZNF93,
ZNF98, ZNFX1, ZNHIT1, ZNHIT2, ZNHIT3, ZNHIT6, ZNRD2, ZNRF1, ZNRF2, ZNRF3, ZNRF3-AS1, ZP1, ZPBP, ZPLD1, ZPR1, ZRANB2, ZRANB2-DT, ZRANB3, ZRSR2, ZSCAN1, ZSCAN10, ZSCAN12, ZSCAN16, ZSCAN16-AS1, ZSCAN18,
ZSCAN2, ZSCAN20, ZSCAN21, ZSCAN22, ZSCAN23, ZSCAN25, ZSCAN26, ZSCAN29, ZSCAN30, ZSCAN31, ZSCAN32, ZSCAN5A, ZSCAN5A-AS1, ZSCAN9, ZSWIM1, ZSWIM2, ZSWIM3, ZSWIM4, ZSWIM5, ZSWIM6, ZSWIM7, ZSWIM8, ZSWIM9, ZUP1, ZW10,
ZWILCH, ZWINT, ZXDB, ZXDC, ZYG11A, ZYG11B, ZYX, ZZEF1, ZZZ3

Factor: CDK8 (cyclin dependent kinase 8)
